# ZNF718 (zinc finger protein 718)

Organism: Homo sapiens
Source: ChEA3 tissue library, other lower GI
Content: genes co-expressed with the factor in samples of this tissue

Co-expressed genes (300):
OR2C3, VDAC1P8, ZFP90, RP5-1173I20.1, IFT70B, ZNF518A, GNRHR, LRRC37A6P, MRPS31P4, DONSON, ALG1L2, CASP8AP2, KLRA1P, RP11-496H1.1, ALG10, ZNF883, RP11-266K4.1, OBI1, CTD-2083E4.5, SEPTIN14P19, TMEM128, ANKRD18DP, ZNF550, RP11-204M4.2, AC007875.2,
ZNF761, SEC22B, RP11-815J4.6, RAB28P5, CTC-459F4.6, SCAMP1, ROCK1P1, RP11-335G20.7, C3orf38, TEX21P, WEE2, SLC30A5, ZNF267, BEND3P1, LDHAL6FP, RP11-504P24.3, NDUFV2P1, FAM91A1, ZNF322, IFT70A, AC009120.3, ZNF23, LINC03124, SUGT1P3, RP11-553K23.2,
RP5-901A4.4, AC016582.2, CSNK1A1P1, GXYLT1P4, MRPS31P5, SMURF2, AC007326.1, SUGT1P1, RP11-27I1.4, FAM90A2P, FAM91A3P, AC092835.2, GUSBP1, NSUN6, AC004381.8, RP11-481A20.10, LRRC7, XX-CR54.1, PLGLB1, AC098826.5, CR848007.2, CC2D2B, LRRC37BP1, ARHGAP11B, ULK4P2,
HAPSTR1, BMS1P1, LRRC8B, MYO1H, RPS3AP46, RCAN3, WDR89, CEP164P1, RP11-348H3.4, BP-21264C1.1, DUSP19, RP1-152L7.5, FBXL13, GLUD1P3, ZNF845, OVOS2P, RP11-611O2.3, RP11-206L10.8, TAS2R12P, RP4-777O23.3, PARGP1, PLGLB2, ZNF512, YTHDF3, BMS1P22,
GPR65, RP11-295P9.13, STAT4, RP11-495P10.10, PIP4P2, SMAD1, ROCK1, FGF14, SMG1P6, FAR2P4, RP11-308D16.2, PPP1R2, RPL30P2, MYOT, RP11-726G1.1, ANKRD18EP, ANKRD18CP, CTD-2116N17.1, TPTE2, ZNF137P, RP11-643G16.4, DDIT4L, RP11-1023L17.1, HDX, BX004987.1,
PARG, OIP5, CTD-2649C14.1, COCH, TSLP, SNX18P3, RP11-1305N21.3, RP11-848P1.9, FAM184B, RPSAP41, TMC3, HLA-L, MAL2, GLYATL1P1, RAB40A, CTD-2313N18.7, TMSB4XP6, RPL23AP81, METTL21EP, MGAT2, SMURF2P1, RP11-848G14.2, PRIM2, CSNK1G1, CD96,
RP11-702H23.2, RNF2, L3HYPDH, CTD-2285G11.1, RRN3P2, THUMPD3, DET1, RP11-1396O13.1, CCDC192, OFCC1, RPL23AP17, CPHL1P, SUGT1, BMS1P2, SMIM35, RP5-1021I20.4, CREB1, NT5C1B, ZNF256, TAC4, CTD-2104P17.1, RASGRF2, ZC3H12B, CDH9, POLR1HASP,
AC068279.3, ARK2N, GS1-124K5.8, ZNF345, ZNF101P2, ZP3RP, UBE2L4, GPN1, RP11-43F13.1, LRRC37A17P, KRT17P4, RP11-50E11.2, SHQ1, DEFB109A, EAF1, RP11-128B16.5, ZNF705EP, RP11-15B24.5, TEX12, BP-2189O9.2, AC010547.9, MED6, KRTAP5-11, OSGEPL1, CD99P1,
RNY4P13, ENPP7P8, AC144568.4, C1QTNF9, KIZ, RP11-453E17.3, LDHAL6B, GLUD1P2, U82670.9, CCDC150P1, VXN, RP11-369J21.13, ANKRD62P1, TTBK2, AC007283.4, ADCY10P1, DEFB109D, RP11-146B14.1, BAALC, BCLAF3, RIOX1, RP11-303G3.6, LMO7DN, OOSP1, ADAM20P1,
AC079781.7, MYLK4, DCP1A, DGKK, RP11-262H14.11, RP11-55J15.2, TPTE2P6, DUXAP9, HSPA14, KCNJ10, OFD1P6Y, ANKRD6, TPTEP1, RP4-533D7.3, UCHL3, CASP1P2, PRPF18, RFPL3S, OR4N2, EIF2AK3, GAN, NBPF1, BEND3, CDRT15, AKTIP,
UBXN8, NLRP3P1, CTC-527H23.1, UBE2Q2P6, PTPRQ, ZNF596, CCDC196, RP11-119D9.4, LL22NC03-80A10.6, GPR61, RP11-550I24.3, OR2A20P, SLC71A3P, ESRRAP2, OR8B7P, ANKRD20A17P, MRPL35P2, LINC00431, TPTE2P2, TTC6, GOLGA8M, BDNF, NUDT7, AC002429.5, PGBD4P3,
ERCC8, RP1-283E3.4, RP11-497H16.7, ZNF816, AP1B1P1, RPL23AP30, AP002884.2, RXYLT1, IMPA1, RP11-166N6.3, RP11-456N14.6, CCDC179, RP13-228J13.10, RP3-511B24.5, UOX, RP11-215A19.2, TIRAP, TMF1, PARP4P3, RHOF, OR7E12P, NUPR2, APIP, ZNF57, RP11-708J19.3
